Organism: Drosophila melanogaster
Source: Alliance of Genome Resources curated wild-type expression

Genes expressed here (4):
- boss (bride of sevenless): (third instar larval stage, protein expression) PMID:7680109
- Jra (Jun-related antigen): (third instar larval stage, immunohistochemistry)
- sev (sevenless): (third instar larval stage, in situ reporter) PMID:11874922
- ro (rough): (third instar larval stage, immunohistochemistry) PMID:1363086; (wandering third instar larval stage, immunohistochemistry) PMID:1974228

Structure: mystery cell
Epithelial cell that is part of early ommatidial preclusters but which, unlike the rest of the cells in the precluster, rejoins the surrounding undifferentiated tissue of the eye disc. Mystery cells are usually located between putative R3 and R4 cells.
Identifier: FBbt:00004229
Parent terms: is a imaginal disc epithelial cell; part of early ommatidial precursor cluster
